Gene group: Cbf domain transcription factor complex (CBFTF)
Species: Drosophila melanogaster
Database: FlyBase gene groups
Identifier: FBgg0000773
Parent terms: subgroup of Transcription factors (TFS)

Members (3):
- Nf-YB (Nuclear factor Y-box B)
- Nf-YA (Nuclear factor Y-box A)
- Nf-YC (Nuclear factor Y-box C)
